Set: Proteins Involved in Stem Cell Exhaustion in Aging
Species: Homo sapiens
Database: Enrichr library Elsevier Pathway Collection
Set type: genes taking part in a curated pathway
Resource: http://www.transgene.ru/disease-pathways/

Genes (39):
- AKT1 (AKT serine/threonine kinase 1)
- BMI1 (BMI1 proto-oncogene, polycomb ring finger)
- CCNE1 (cyclin E1)
- CDK2 (cyclin dependent kinase 2)
- CDKN1A (cyclin dependent kinase inhibitor 1A)
- CDKN2A (cyclin dependent kinase inhibitor 2A)
- CTNNB1 (catenin beta 1)
- CXCL8 (C-X-C motif chemokine ligand 8)
- DICER1 (dicer 1, ribonuclease III)
- EGFR (epidermal growth factor receptor)
- EZH2 (enhancer of zeste 2 polycomb repressive complex 2 subunit)
- FGF2 (fibroblast growth factor 2)
- FOXM1 (forkhead box M1)
- HIF1A (hypoxia inducible factor 1 subunit alpha)
- ID1 (inhibitor of DNA binding 1)
- IGF1 (insulin like growth factor 1)
- IGFBP5 (insulin like growth factor binding protein 5)
- MAPK1 (mitogen-activated protein kinase 1)
- MAPK8 (mitogen-activated protein kinase 8)
- MIR145 (microRNA 145)
- MIR372 (microRNA 372)
- MIR373 (microRNA 373)
- MTOR (mechanistic target of rapamycin kinase)
- MYC (MYC proto-oncogene, bHLH transcription factor)
- NOTCH1 (notch receptor 1)
- PML (PML nuclear body scaffold)
- PPARD (peroxisome proliferator activated receptor delta)
- PPARG (peroxisome proliferator activated receptor gamma)
- PTEN (phosphatase and tensin homolog)
- RB1 (RB transcriptional corepressor 1)
- RBL2 (RB transcriptional corepressor like 2)
- SIRT1 (sirtuin 1)
- STAT3 (signal transducer and activator of transcription 3)
- STK11 (serine/threonine kinase 11)
- TGFB1 (transforming growth factor beta 1)
- TP53 (tumor protein p53)
- TP63 (tumor protein p63)
- TP73 (tumor protein p73)
- WNT5A (Wnt family member 5A)
